Compound: PD135185
Species: Homo sapiens
Database: Probes & Drugs

Targets (4):
- JAK2 (Janus kinase 2): covalent; biochemical pActivity 5.81
- JAK3 (Janus kinase 3): covalent; biochemical pActivity 7.18
- JAK1 (Janus kinase 1): covalent; biochemical pActivity 6.5
- TYK2 (tyrosine kinase 2): covalent; biochemical pActivity 5.54
